ets2
Homo sapiens, Harmonizome dataset GeneRIF Biological Term Annotations

v-ets avian erythroblastosis virus E26 oncogene homolog 2. This gene encodes a transcription factor which regulates genes involved in development and apoptosis. The encoded protein is also a protooncogene and shown to be involved in regulation of telomerase. A pseudogene of this gene is located on the X chromosome. Alternative splicing results in multiple transcript variants. [provided by RefSeq, Jan 2012] (NCBI Entrez Gene Database, 2114)

Set type: biological term
Association: gene-biological term associations from literature-supported statements describing functions of genes
Measurement: association by literature curation

Genes (47):
ABCB1, AIRE, ANPEP, BRCA1, CCNL2, CDK10, CGA, CGB5, COP1, CSF2, DUSP5, DUSP6, EGFR, EGR1, EP300, ERF, ERG, ETS1, ETS2, ETV4, FGFR4, GSK3B, HSPA5, JUN, KDR,
KRAS, MAPK1, MESP1, MET, MIR126, MIR155, MIR196B, MMP2, MYBBP1A, MYC, PLAAT3, PLAU, POU5F1, PRKACA, RUNX1, RUVBL2, SIM2, SYK, TBX1, TERT, TP53, VPS53
